Gene list: TG(16:0/18:3(9Z,12Z,15Z)/20:2n6)
Species: Homo sapiens
Database: Harmonizome dataset HMDB Metabolites of Enzymes
Link: http://www.hmdb.ca/metabolites/HMDB44488
Set type: metabolite
Association: protein-metabolite associations by manual literature curation
Measurement: association by literature curation

Genes (34):
MGLL P4HB CES1 MTTP CD36 LIPF PNLIPRP1 MOGAT1 PNLIPRP2 PNPLA4 APOE PNLIP LIPA LIPC CPT2 CPT1B LPL SLC27A1 APOA5 PLB1 MOGAT2 APOC3 MOGAT3 DGAT1 APOB
APOA4 DGAT2 PNPLA3 LIPG CETP CPT1A LIPE APOA1 CEL
